287 min post first-cleavage Ce
Caenorhabditis elegans, WormBase development annotations

The time period encompassing the 287th minute post first cleavage at 20 Centigrade with respect to Sulston's lineage tree.

Identifier: WBls:0000398
Parent terms: is a occurrent; is a C. elegans life stage occurring during gastrulation; part of gastrulating embryo Ce

Genes expressed at this stage: WBPaper00040986 (80):
- alr-1 (Homeobox ARX homolog alr-1)
- ama-1 (DNA-directed RNA polymerase II subunit RPB1)
- attf-4 (AT hook-containing protein attf-4)
- B0310.2 (C2H2-type domain-containing protein;Putative zinc finger protein B0310.2)
- C25D7.10 (TPT domain-containing protein)
- C50F7.5 (Basic proline-rich protein)
- cdc-5L (Cell division cycle 5-like protein)
- ceh-16 (Homeobox protein engrailed-like ceh-16)
- ceh-21 (Homeobox protein ceh-21)
- ceh-32 (Homeobox protein ceh-32)
- ceh-36 (Homeobox protein ceh-36)
- ceh-41 (Homeobox domain-containing protein)
- ceh-43 (Homeobox domain-containing protein;Homeobox protein ceh-43)
- ceh-6 (Homeobox protein ceh-6)
- cep-1 (Transcription factor cep-1)
- cnd-1 (Neurogenic differentiation factor 1)
- dhhc-10 (Palmitoyltransferase)
- die-1 (C2H2-type domain-containing protein)
- dpl-1 (Transcription factor dpl-1)
- dpy-31 (Zinc metalloproteinase dpy-31)
- dsl-1 (Delta-like protein dsl-1)
- eef-1A.1 (Elongation factor 1-alpha)
- egl-27 (Egg-laying defective protein 27;GATA-type domain-containing protein)
- egl-5 (Homeobox protein egl-5)
- elt-1 (GATA-type domain-containing protein;Transcription factor elt-1)
- elt-6 (Transcription factor elt-6)
- eor-1 (C2H2-type domain-containing protein;Zinc finger protein)
- F16B12.6 (DUF7747 domain-containing protein)
- F21D5.9 (C2H2-type domain-containing protein)
- fkh-4 (Forkhead box protein fkh-4)
- gadr-1 (pseudo)
- ges-1 (Gut esterase 1)
- glp-1 (glp-1/Notch intracellular domain)
- hlh-16 (BHLH domain-containing protein)
- hlh-3 (Helix-loop-helix protein 3)
- lin-11 (Protein lin-11)
- lin-26 (Transcription factor lin-26)
- lin-32 (Protein lin-32)
- lin-39 (Homeobox protein lin-39)
- lsy-27 (Zinc finger protein lsy-27)
- mab-5 (Homeobox protein mab-5)
- madf-10 (MADF domain-containing protein)
- mep-1 (MOG interacting and ectopic P-granules protein 1)
- mir-57 (ncRNA)
- mnm-2 (Zinc finger protein mnm-2)
- moe-3 (CCCH-type zinc finger protein moe-3)
- myrf-2 (Myelin regulatory factor homolog 2, N-terminal)
- nfyb-1 (Nuclear transcription factor Y subunit nfyb-1)
- nhr-171 (Nuclear receptor domain-containing protein)
- nhr-2 (Nuclear hormone receptor family member nhr-2)
- nhr-23 (Nuclear hormone receptor family member nhr-23)
- nhr-25 (Nuclear hormone receptor family member nhr-25)
- nhr-49 (NR LBD domain-containing protein;Nuclear hormone receptor family member nhr-49)
- nhr-67 (Nuclear hormone receptor family member nhr-67)
- nhr-68 (NR LBD domain-containing protein;Nuclear hormone receptor family member nhr-68)
- nhr-69 (Nuclear hormone receptor family member nhr-69)
- pal-1 (Homeobox protein pal-1)
- pbrm-1 (Bromo domain-containing protein;HMG box domain-containing protein)
- pgp-3 (Multidrug resistance protein pgp-3)
- pha-4 (Defective pharyngeal development protein 4)
- pros-1 (Homeobox protein prospero homolog 1)
- R144.3 (C2H2-type domain-containing protein)
- rad-54.L2 (Helicase ARIP4;Helicase ATP-binding domain-containing protein)
- rbm-26 (C3H1-type domain-containing protein;RRM domain-containing protein)
- saeg-2 (Suppressor of activated egl-4 protein 2)
- sdz-28 (BTB domain-containing protein)
- sma-9 (Transcription factor sma-9)
- sup-37 (C2H2-type domain-containing protein)
- swsn-7 (ARID domain-containing protein;SWI/SNF chromatin remodeling complex subunit swsn-7)
- T22C8.3 (C2H2-type domain-containing protein)
- tbx-11 (Putative T-box protein 11)
- tbx-35 (T-box transcription factor tbx-35)
- tbx-8 (T-box transcription factor tbx-8)
- tbx-9 (T-box transcription factor tbx-9)
- tlp-1 (Zinc finger protein tlp-1)
- tps-2 (Alpha,alpha-trehalose-phosphate synthase;Trehalose-6-phosphate phosphatase C-terminal domain-containing protein)
- ttx-3 (LIM/homeobox protein ttx-3)
- unc-130 (Forkhead box protein unc-130)
- vab-7 (Homeobox protein vab-7)
- zip-8 (bZIP transcription factor 8)
